Organism: Homo sapiens
Source: Harmonizome dataset DISEASES Text-mining Gene-Disease Association Evidence Scores 2025
Set type: disease
Association: gene-disease associations from automated text-mining of biomedical literature
Measurement: association by text-mining

Genes (74):
LYVE1, CRP, ALK, PDPN, VEGFC, ROS1, EGFR, KRT7, FLT4, NKX2-1, CD4, KRT20, CEACAM5, ERBB2, ALB, CD274, VEGFD, PROX1, IFNG, MUC1, GPT, CD8A, EML4, CCBE1, IL6,
TNF, PECAM1, BRAF, SFTPD, IL10, NAPSA, FOXC2, CTLA4, SERPINC1, PGR, PIP, IL1B, IL4, F3, KRT19, KRAS, NRP2, CKMT2, CKMT1B, CKB, CKM, IL1A, GJC2, CD34, ACE,
SOX18, VCAM1, PLEKHG4, CDX2, CCL21, TGFB1, F2, PIK3C2A, PDCD1, GPT2, PDE6B, IL17A, IL5, VCY, VCY1B, GRPEL1, ESR1, IL2, SMIM20, KRT5, CT45A6, CLPB, IL13, ICAM1

Gene set: Lymphangitis
A lymphatic system disease that is characterized by inflammation of the lymphatic channels which occurs as a result of infection at a site distal to the channel. It is caused by Streptococcus pyogenes (Group A strep) or Staphylococcus aureus. Lymphangitis is also sometimes called blood poisoning. (Human Disease Ontology, DOID_9317)
